# DNA-binding transcription repressor activity, RNA polymerase II-specific

Organism: Schizosaccharomyces pombe
Source: Gene Ontology annotations
Aspect: molecular function
Evidence codes: EXP inferred from experiment; IDA direct assay; IEA electronic annotation; IMP mutant phenotype

A DNA-binding transcription factor activity that represses or decreases the transcription of specific gene sets transcribed by RNA polymerase II.

Genes annotated directly (8):
- fep1 (Fe-sensing transcription factor Fep1): enables, IMP (happens during cellular response to iron ion; has input fio1; part of negative regulation of transcription by RNA polymerase II) PMID:11956219; IMP (has input fip1) PMID:12888492; IMP (has input fio1) PMID:12888492; IMP (has input str3) PMID:12888492; 10 more
- gaf1 (DNA-binding transcription factor, nutrient sensing, zf-GATA-type Gaf1): enables, IDA (has input ste11; part of negative regulation of conjugation with cellular fusion) PMID:22900017; IEA
- ntu1 (regulatory protein ntu1): enables, IDA (has input tna1) PMID:40015273; IDA (has input SPOM_SPCC576.17C) PMID:40015273
- fkh2 (DNA-binding forkhead transcription factor Fkh2): enables, EXP (happens during G2/M transition of mitotic cell cycle; has input cdc15) PMID:18057023; EXP (happens during G2/M transition of mitotic cell cycle; has input plo1) PMID:18057023; EXP (happens during G2/M transition of mitotic cell cycle; has input fkh2) PMID:18057023; IMP PMID:25908789
- loz1 (zf-C2H2 type transcription factor): enables, IDA (has input loz1) PMID:24003116; IDA (has input adh4) PMID:24003116; IDA (has input SPOM_SPAC977.05C) PMID:24003116; IDA (has input SPOM_SPBC1348.06C) PMID:24003116; 14 more
- res2 (MBF transcription factor complex subunit Res2): enables, EXP (happens during mitotic G2 phase; part of negative regulation of transcription by RNA polymerase II) PMID:9303312
- scr1 (DNA-binding transcription repressor, glucose sensing, Scr1): enables, EXP (happens during cellular response to glucose stimulus; occurs in nucleus) PMID:22140232
- ntu2 (membrane-tethered transcription factor): enables, IDA (has input tna1) PMID:40015273; IDA (has input SPOM_SPCC576.17C) PMID:40015273

Identifier: GO:0001227
Synonyms: RNA polymerase II transcription regulatory region sequence-specific DNA binding transcription factor activity involved in negative regulation of transcription; transcriptional repressor activity, RNA polymerase II transcription regulatory region sequence-specific DNA binding
Parent terms: is a DNA-binding transcription factor activity, RNA polymerase II-specific; is a DNA-binding transcription repressor activity
